LINC00519
Homo sapiens, Enrichr library lncHUB lncRNA Co-Expression

Set type: genes whose expression correlates most with the named gene across public RNA-seq samples
Resource: https://amp.pharm.mssm.edu/lnchub/

Genes (100):
MARK1, TRIM16L, PGD, DUSP7, CAPNS2, RAP2B, FZD6, ACAP2, FAT2, CLCA2, PGLYRP3, AKR1C1, P2RY1, TP63, GPC1, OSTF1, SACK1B, GJB3, BICD2, HAS3, PERP, BMAL2, SNAPC1, TRIM29, CENPP,
CFAP251, GLTP, DSG3, TBCCD1, RNF168, PSMD2, RAET1L, GBP6, SRXN1, FRMD6, PRRG4, NFE2L2, KPNA4, WDR53, PDCD10, ACTL6A, PKP1, DSC3, NECTIN1, PTHLH, GSDMC, ADH7, WNT7B, FYTTD1, PCYT1A,
IRF6, SFN, SLC2A1, MICALL1, ABCC1, SOX15, TMTC3, GCLC, ATP1B3, FANCE, GCLM, ABCC5, SERPINB5, GPR87, MAPK6, CCDC190, S1PR5, IPPK, PARD6G, RNF7, PEDS1, ADAM23, LYLDT1, LTB4R, ABCA13,
XXYLT1, FSCN1, ACKR3, BNC1, COL7A1, ULBP2, ADAM17, ME1, PIGX, CERS3, EDDM13, ARTN, DENND2C, ALDH3A1, TRIM16, SDC1, FBXO45, KRT5, KRT6A, SEMA4B, GJB6, KRT17, USH1G, AHNAK2, GJB5
